Organism: Homo sapiens
Source: miEAA, GO Annotations indirect mature

microRNAs (107):
hsa-let-7a-5p hsa-let-7b-5p hsa-let-7c-5p hsa-let-7d-5p hsa-let-7e-5p hsa-let-7f-5p hsa-let-7g-5p hsa-let-7i-5p hsa-miR-1-3p hsa-miR-100-3p hsa-miR-106a-5p hsa-miR-1193 hsa-miR-1200 hsa-miR-1208 hsa-miR-124-3p hsa-miR-1245b-3p hsa-miR-1262 hsa-miR-1294 hsa-miR-143-3p hsa-miR-146a-5p hsa-miR-155-5p hsa-miR-186-5p hsa-miR-193b-3p hsa-miR-194-3p hsa-miR-202-3p
hsa-miR-203a-3p hsa-miR-204-5p hsa-miR-2115-5p hsa-miR-224-3p hsa-miR-23a-3p hsa-miR-302c-3p hsa-miR-302d-3p hsa-miR-3134 hsa-miR-3136-5p hsa-miR-3154 hsa-miR-3165 hsa-miR-3179 hsa-miR-3185 hsa-miR-3190-3p hsa-miR-335-5p hsa-miR-423-5p hsa-miR-425-5p hsa-miR-4316 hsa-miR-432-3p hsa-miR-4324 hsa-miR-4426 hsa-miR-4434 hsa-miR-4439 hsa-miR-4450 hsa-miR-4458
hsa-miR-4468 hsa-miR-4494 hsa-miR-4499 hsa-miR-4500 hsa-miR-4506 hsa-miR-4513 hsa-miR-4516 hsa-miR-4524a-3p hsa-miR-4531 hsa-miR-4534 hsa-miR-4645-3p hsa-miR-4647 hsa-miR-4662b hsa-miR-4677-3p hsa-miR-4694-3p hsa-miR-4701-3p hsa-miR-4708-5p hsa-miR-4709-3p hsa-miR-4770 hsa-miR-4771 hsa-miR-4802-5p hsa-miR-499a-3p hsa-miR-499b-3p hsa-miR-516a-3p hsa-miR-516b-3p
hsa-miR-520b-3p hsa-miR-522-3p hsa-miR-532-5p hsa-miR-544b hsa-miR-555 hsa-miR-5585-5p hsa-miR-5693 hsa-miR-5703 hsa-miR-6077 hsa-miR-6081 hsa-miR-6088 hsa-miR-6514-5p hsa-miR-6736-5p hsa-miR-6745 hsa-miR-6760-3p hsa-miR-6761-5p hsa-miR-6774-3p hsa-miR-6795-5p hsa-miR-6855-3p hsa-miR-6857-3p hsa-miR-6857-5p hsa-miR-6880-5p hsa-miR-6887-5p hsa-miR-7-5p hsa-miR-7162-5p
hsa-miR-8071 hsa-miR-8082 hsa-miR-877-3p hsa-miR-922 hsa-miR-93-5p hsa-miR-943 hsa-miR-98-5p

microRNA set: interleukin-8 receptor binding (GO:0005153)
